GO term: dipeptidyl-peptidase activity
Species: Schizosaccharomyces pombe
Database: Gene Ontology annotations
Description: Catalysis of the hydrolysis of N-terminal dipeptides from a polypeptide chain.
Identifier: GO:0008239
Parent terms: is a exopeptidase activity
Aspect: molecular function
Evidence codes: IBA biological aspect of ancestor

Genes annotated directly (2):
- dpp1 (dipeptidyl peptidase): enables, IBA
- dpp2 (dipeptidyl peptidase): enables, IBA
